sarcomere organization (GO:0045214)
Homo sapiens, miEAA, GO Annotations indirect mature

microRNAs (486):
hsa-let-7a-3p, hsa-let-7b-3p, hsa-let-7f-1-3p, hsa-miR-1-3p, hsa-miR-101-3p, hsa-miR-103a-2-5p, hsa-miR-106a-5p, hsa-miR-106b-5p, hsa-miR-10b-5p, hsa-miR-1185-5p, hsa-miR-1193, hsa-miR-1207-3p, hsa-miR-122-3p, hsa-miR-122-5p, hsa-miR-1226-3p, hsa-miR-1227-3p, hsa-miR-122b-5p, hsa-miR-1234-3p, hsa-miR-1238-3p, hsa-miR-124-3p, hsa-miR-1244, hsa-miR-1261, hsa-miR-1270, hsa-miR-1273h-5p, hsa-miR-1277-5p,
hsa-miR-1279, hsa-miR-128-3p, hsa-miR-1281, hsa-miR-1285-3p, hsa-miR-1303, hsa-miR-1304-3p, hsa-miR-1306-5p, hsa-miR-130b-3p, hsa-miR-133a-3p, hsa-miR-133a-5p, hsa-miR-133b, hsa-miR-137-3p, hsa-miR-138-5p, hsa-miR-142-3p, hsa-miR-143-3p, hsa-miR-143-5p, hsa-miR-144-3p, hsa-miR-145-3p, hsa-miR-147a, hsa-miR-149-3p, hsa-miR-149-5p, hsa-miR-150-5p, hsa-miR-153-3p, hsa-miR-155-3p, hsa-miR-155-5p,
hsa-miR-17-5p, hsa-miR-181a-5p, hsa-miR-1827, hsa-miR-186-3p, hsa-miR-188-3p, hsa-miR-190a-3p, hsa-miR-1910-3p, hsa-miR-1915-3p, hsa-miR-192-3p, hsa-miR-192-5p, hsa-miR-193b-3p, hsa-miR-193b-5p, hsa-miR-196a-3p, hsa-miR-197-5p, hsa-miR-198, hsa-miR-199a-3p, hsa-miR-199b-3p, hsa-miR-19a-3p, hsa-miR-19b-3p, hsa-miR-204-3p, hsa-miR-20a-5p, hsa-miR-20b-5p, hsa-miR-21-5p, hsa-miR-2114-3p, hsa-miR-2116-3p,
hsa-miR-212-5p, hsa-miR-215-5p, hsa-miR-216a-3p, hsa-miR-216a-5p, hsa-miR-218-5p, hsa-miR-221-5p, hsa-miR-223-5p, hsa-miR-2276-3p, hsa-miR-2392, hsa-miR-24-3p, hsa-miR-2467-3p, hsa-miR-2682-3p, hsa-miR-26a-5p, hsa-miR-26b-5p, hsa-miR-27a-3p, hsa-miR-27b-3p, hsa-miR-300, hsa-miR-302a-3p, hsa-miR-302b-3p, hsa-miR-302c-3p, hsa-miR-302d-3p, hsa-miR-302e, hsa-miR-302f, hsa-miR-3064-5p, hsa-miR-30a-5p,
hsa-miR-30b-3p, hsa-miR-30b-5p, hsa-miR-30c-1-3p, hsa-miR-30c-2-3p, hsa-miR-30c-5p, hsa-miR-30d-5p, hsa-miR-30e-5p, hsa-miR-3119, hsa-miR-3121-3p, hsa-miR-3122, hsa-miR-3123, hsa-miR-3128, hsa-miR-3129-3p, hsa-miR-3129-5p, hsa-miR-3132, hsa-miR-3135a, hsa-miR-3135b, hsa-miR-3145-5p, hsa-miR-3151-3p, hsa-miR-3152-3p, hsa-miR-3152-5p, hsa-miR-3156-5p, hsa-miR-3161, hsa-miR-3163, hsa-miR-3165,
hsa-miR-3170, hsa-miR-3174, hsa-miR-3178, hsa-miR-3183, hsa-miR-3187-5p, hsa-miR-3192-5p, hsa-miR-3199, hsa-miR-320a-3p, hsa-miR-329-3p, hsa-miR-331-5p, hsa-miR-335-5p, hsa-miR-340-3p, hsa-miR-340-5p, hsa-miR-342-3p, hsa-miR-34a-5p, hsa-miR-3529-5p, hsa-miR-3605-5p, hsa-miR-3609, hsa-miR-3612, hsa-miR-362-3p, hsa-miR-3622a-3p, hsa-miR-3622b-3p, hsa-miR-3650, hsa-miR-3652, hsa-miR-365a-3p,
hsa-miR-365a-5p, hsa-miR-365b-3p, hsa-miR-365b-5p, hsa-miR-3665, hsa-miR-3672, hsa-miR-3675-3p, hsa-miR-3679-3p, hsa-miR-3679-5p, hsa-miR-3681-3p, hsa-miR-3681-5p, hsa-miR-3685, hsa-miR-3689a-3p, hsa-miR-3689b-3p, hsa-miR-3689c, hsa-miR-3689d, hsa-miR-3714, hsa-miR-372-3p, hsa-miR-373-3p, hsa-miR-375-3p, hsa-miR-377-3p, hsa-miR-377-5p, hsa-miR-379-5p, hsa-miR-381-3p, hsa-miR-3912-5p, hsa-miR-3913-5p,
hsa-miR-3925-5p, hsa-miR-3928-3p, hsa-miR-3941, hsa-miR-3942-3p, hsa-miR-3976, hsa-miR-3977, hsa-miR-410-3p, hsa-miR-411-5p, hsa-miR-425-5p, hsa-miR-4252, hsa-miR-4255, hsa-miR-4257, hsa-miR-4269, hsa-miR-4279, hsa-miR-4284, hsa-miR-4297, hsa-miR-4315, hsa-miR-432-3p, hsa-miR-4423-5p, hsa-miR-4430, hsa-miR-4433a-3p, hsa-miR-4446-5p, hsa-miR-4451, hsa-miR-4460, hsa-miR-4468,
hsa-miR-4482-3p, hsa-miR-4485-5p, hsa-miR-4504, hsa-miR-450a-1-3p, hsa-miR-4514, hsa-miR-4524a-3p, hsa-miR-4524b-3p, hsa-miR-4537, hsa-miR-454-3p, hsa-miR-455-3p, hsa-miR-4639-3p, hsa-miR-4640-5p, hsa-miR-4641, hsa-miR-4645-5p, hsa-miR-4646-5p, hsa-miR-4650-3p, hsa-miR-4650-5p, hsa-miR-4653-3p, hsa-miR-4659a-3p, hsa-miR-4659b-3p, hsa-miR-4662a-5p, hsa-miR-4666a-3p, hsa-miR-4668-3p, hsa-miR-4670-3p, hsa-miR-4673,
hsa-miR-4676-5p, hsa-miR-4678, hsa-miR-4683, hsa-miR-4684-5p, hsa-miR-4692, hsa-miR-4695-3p, hsa-miR-4705, hsa-miR-4707-3p, hsa-miR-4713-5p, hsa-miR-4723-3p, hsa-miR-4724-5p, hsa-miR-4726-3p, hsa-miR-4726-5p, hsa-miR-4727-3p, hsa-miR-4728-5p, hsa-miR-4731-5p, hsa-miR-4736, hsa-miR-4742-5p, hsa-miR-4747-5p, hsa-miR-4756-3p, hsa-miR-4757-5p, hsa-miR-4763-5p, hsa-miR-4768-3p, hsa-miR-4770, hsa-miR-4772-3p,
hsa-miR-4789-3p, hsa-miR-4793-3p, hsa-miR-4794, hsa-miR-4796-3p, hsa-miR-4797-5p, hsa-miR-4802-3p, hsa-miR-490-3p, hsa-miR-490-5p, hsa-miR-496, hsa-miR-497-5p, hsa-miR-499a-3p, hsa-miR-499b-3p, hsa-miR-5003-3p, hsa-miR-5008-3p, hsa-miR-5009-3p, hsa-miR-500b-3p, hsa-miR-501-3p, hsa-miR-5010-3p, hsa-miR-5011-5p, hsa-miR-502-3p, hsa-miR-504-3p, hsa-miR-508-5p, hsa-miR-5089-5p, hsa-miR-5093, hsa-miR-512-3p,
hsa-miR-513a-5p, hsa-miR-5186, hsa-miR-5189-5p, hsa-miR-5196-5p, hsa-miR-519d-3p, hsa-miR-519d-5p, hsa-miR-520a-3p, hsa-miR-520b-3p, hsa-miR-520c-3p, hsa-miR-520d-3p, hsa-miR-520e-3p, hsa-miR-520g-3p, hsa-miR-520h, hsa-miR-526b-3p, hsa-miR-532-3p, hsa-miR-539-5p, hsa-miR-544a, hsa-miR-544b, hsa-miR-548a-5p, hsa-miR-548aa, hsa-miR-548ab, hsa-miR-548ac, hsa-miR-548ad-5p, hsa-miR-548ae-3p, hsa-miR-548ae-5p,
hsa-miR-548ah-3p, hsa-miR-548ah-5p, hsa-miR-548aj-3p, hsa-miR-548ak, hsa-miR-548am-3p, hsa-miR-548am-5p, hsa-miR-548ap-3p, hsa-miR-548ap-5p, hsa-miR-548aq-3p, hsa-miR-548aq-5p, hsa-miR-548ar-5p, hsa-miR-548as-5p, hsa-miR-548au-5p, hsa-miR-548ay-5p, hsa-miR-548az-5p, hsa-miR-548b-5p, hsa-miR-548bb-3p, hsa-miR-548bb-5p, hsa-miR-548c-3p, hsa-miR-548c-5p, hsa-miR-548d-3p, hsa-miR-548d-5p, hsa-miR-548e-5p, hsa-miR-548h-3p, hsa-miR-548h-5p,
hsa-miR-548i, hsa-miR-548j-3p, hsa-miR-548j-5p, hsa-miR-548n, hsa-miR-548o-5p, hsa-miR-548t-3p, hsa-miR-548t-5p, hsa-miR-548w, hsa-miR-548x-3p, hsa-miR-548y, hsa-miR-548z, hsa-miR-5580-3p, hsa-miR-5581-5p, hsa-miR-5583-5p, hsa-miR-5586-3p, hsa-miR-5589-5p, hsa-miR-559, hsa-miR-5680, hsa-miR-5683, hsa-miR-569, hsa-miR-5692a, hsa-miR-5693, hsa-miR-5698, hsa-miR-574-5p, hsa-miR-575,
hsa-miR-576-3p, hsa-miR-582-5p, hsa-miR-587, hsa-miR-599, hsa-miR-603, hsa-miR-605-5p, hsa-miR-6071, hsa-miR-6077, hsa-miR-6086, hsa-miR-6088, hsa-miR-612, hsa-miR-6131, hsa-miR-615-3p, hsa-miR-619-5p, hsa-miR-620, hsa-miR-621, hsa-miR-6499-3p, hsa-miR-650, hsa-miR-6504-3p, hsa-miR-6504-5p, hsa-miR-6506-5p, hsa-miR-6508-3p, hsa-miR-6511a-5p, hsa-miR-6511b-5p, hsa-miR-6512-3p,
hsa-miR-6513-5p, hsa-miR-6514-5p, hsa-miR-6516-5p, hsa-miR-656-5p, hsa-miR-660-3p, hsa-miR-661, hsa-miR-664a-5p, hsa-miR-670-3p, hsa-miR-6715b-5p, hsa-miR-6720-5p, hsa-miR-6722-5p, hsa-miR-6736-3p, hsa-miR-6737-3p, hsa-miR-6744-3p, hsa-miR-6747-3p, hsa-miR-6752-3p, hsa-miR-6755-5p, hsa-miR-6761-3p, hsa-miR-6764-5p, hsa-miR-6765-3p, hsa-miR-6768-5p, hsa-miR-6769b-3p, hsa-miR-6771-3p, hsa-miR-6778-3p, hsa-miR-6779-5p,
hsa-miR-6780a-3p, hsa-miR-6780a-5p, hsa-miR-6781-3p, hsa-miR-6785-5p, hsa-miR-6787-3p, hsa-miR-6788-3p, hsa-miR-6788-5p, hsa-miR-6791-3p, hsa-miR-6793-3p, hsa-miR-6795-3p, hsa-miR-6799-5p, hsa-miR-6801-3p, hsa-miR-6804-5p, hsa-miR-6807-5p, hsa-miR-6808-5p, hsa-miR-6810-3p, hsa-miR-6811-5p, hsa-miR-6813-3p, hsa-miR-6817-3p, hsa-miR-6818-5p, hsa-miR-6823-3p, hsa-miR-6823-5p, hsa-miR-6825-3p, hsa-miR-6826-3p, hsa-miR-6827-3p,
hsa-miR-6828-3p, hsa-miR-6828-5p, hsa-miR-6829-3p, hsa-miR-6831-3p, hsa-miR-6832-5p, hsa-miR-6836-3p, hsa-miR-6840-3p, hsa-miR-6845-3p, hsa-miR-6849-3p, hsa-miR-6849-5p, hsa-miR-6855-5p, hsa-miR-6858-3p, hsa-miR-6860, hsa-miR-6864-3p, hsa-miR-6867-5p, hsa-miR-6869-5p, hsa-miR-6873-3p, hsa-miR-6875-3p, hsa-miR-6878-3p, hsa-miR-6880-3p, hsa-miR-6881-3p, hsa-miR-6883-5p, hsa-miR-6884-3p, hsa-miR-6887-3p, hsa-miR-6889-3p,
hsa-miR-6890-3p, hsa-miR-6890-5p, hsa-miR-6892-3p, hsa-miR-6893-5p, hsa-miR-7-5p, hsa-miR-7106-5p, hsa-miR-7107-5p, hsa-miR-7110-3p, hsa-miR-7111-3p, hsa-miR-7157-3p, hsa-miR-7159-3p, hsa-miR-7162-3p, hsa-miR-759, hsa-miR-766-3p, hsa-miR-767-5p, hsa-miR-7703, hsa-miR-7849-3p, hsa-miR-7851-3p, hsa-miR-8052, hsa-miR-8064, hsa-miR-8068, hsa-miR-8073, hsa-miR-8485, hsa-miR-873-3p, hsa-miR-877-3p,
hsa-miR-885-5p, hsa-miR-887-5p, hsa-miR-892a, hsa-miR-92a-3p, hsa-miR-93-5p, hsa-miR-939-3p, hsa-miR-940, hsa-miR-944, hsa-miR-96-3p, hsa-miR-98-3p, hsa-miR-98-5p
